# spondylocostal dysostosis 3

Organism: Homo sapiens
Source: Alliance of Genome Resources disease annotations
Evidence codes: IAGP association of genotype and phenotype

A spondylocostal dysostosis that has material basis in homozygous or compound heterozygous mutation in the LFNG gene on chromosome 7p22.3.

Associated genes (1):
- LFNG (LFNG O-fucosylpeptide 3-beta-N-acetylglucosaminyltransferase): implicated, IAGP

Identifier: DOID:0112361
Synonyms: SCDO3; spondylocostal dysostosis 3, autosomal recessive
Parent terms: is a Spondylocostal Dysostosis, Autosomal Recessive
